microRNA set: ZEB1
Species: Homo sapiens
Database: miEAA, NPInter mature

microRNAs (148):
- hsa-miR-100-3p
- hsa-miR-103a-2-5p
- hsa-miR-106a-3p
- hsa-miR-106b-3p
- hsa-miR-1207-3p
- hsa-miR-1208
- hsa-miR-1229-3p
- hsa-miR-1231
- hsa-miR-1236-3p
- hsa-miR-124-3p
- hsa-miR-1248
- hsa-miR-1258
- hsa-miR-125a-3p
- hsa-miR-1262
- hsa-miR-127-3p
- hsa-miR-1271-5p
- hsa-miR-1294
- hsa-miR-1305
- hsa-miR-130a-3p
- hsa-miR-130b-3p
- hsa-miR-136-3p
- hsa-miR-141-3p
- hsa-miR-142-3p
- hsa-miR-148a-3p
- hsa-miR-148b-3p
- hsa-miR-150-3p
- hsa-miR-152-3p
- hsa-miR-17-3p
- hsa-miR-1825
- hsa-miR-183-3p
- hsa-miR-191-3p
- hsa-miR-1912-3p
- hsa-miR-1914-3p
- hsa-miR-194-5p
- hsa-miR-196a-3p
- hsa-miR-196b-3p
- hsa-miR-199a-3p
- hsa-miR-199b-3p
- hsa-miR-200a-3p
- hsa-miR-200b-3p
- hsa-miR-200b-5p
- hsa-miR-200c-3p
- hsa-miR-205-5p
- hsa-miR-20a-3p
- hsa-miR-20b-3p
- hsa-miR-2115-3p
- hsa-miR-2116-3p
- hsa-miR-22-3p
- hsa-miR-223-3p
- hsa-miR-2277-3p
- hsa-miR-23a-3p
- hsa-miR-23b-3p
- hsa-miR-23c
- hsa-miR-27a-3p
- hsa-miR-27b-3p
- hsa-miR-298
- hsa-miR-301a-3p
- hsa-miR-301b-3p
- hsa-miR-302a-3p
- hsa-miR-302b-3p
- hsa-miR-302c-3p
- hsa-miR-302d-3p
- hsa-miR-302e
- hsa-miR-3120-3p
- hsa-miR-3127-5p
- hsa-miR-3129-5p
- hsa-miR-3135a
- hsa-miR-3140-3p
- hsa-miR-3143
- hsa-miR-3148
- hsa-miR-3149
- hsa-miR-3157-5p
- hsa-miR-3163
- hsa-miR-320a-3p
- hsa-miR-320b
- hsa-miR-320c
- hsa-miR-320d
- hsa-miR-328-3p
- hsa-miR-335-3p
- hsa-miR-338-3p
- hsa-miR-33a-3p
- hsa-miR-33b-3p
- hsa-miR-342-3p
- hsa-miR-3666
- hsa-miR-369-3p
- hsa-miR-372-3p
- hsa-miR-373-3p
- hsa-miR-374a-3p
- hsa-miR-374b-3p
- hsa-miR-421
- hsa-miR-4255
- hsa-miR-4263
- hsa-miR-4268
- hsa-miR-4272
- hsa-miR-4276
- hsa-miR-4289
- hsa-miR-429
- hsa-miR-4290
- hsa-miR-4291
- hsa-miR-4295
- hsa-miR-4302
- hsa-miR-4307
- hsa-miR-431-3p
- hsa-miR-4318
- hsa-miR-454-3p
- hsa-miR-466
- hsa-miR-488-3p
- hsa-miR-494-3p
- hsa-miR-505-3p
- hsa-miR-511-5p
- hsa-miR-512-3p
- hsa-miR-518c-3p
- hsa-miR-519a-3p
- hsa-miR-519b-3p
- hsa-miR-519c-3p
- hsa-miR-519d-3p
- hsa-miR-520a-3p
- hsa-miR-520b-3p
- hsa-miR-520c-3p
- hsa-miR-520d-3p
- hsa-miR-520e-3p
- hsa-miR-520f-3p
- hsa-miR-526b-3p
- hsa-miR-548m
- hsa-miR-548x-3p
- hsa-miR-551b-3p
- hsa-miR-558
- hsa-miR-570-3p
- hsa-miR-573
- hsa-miR-587
- hsa-miR-591
- hsa-miR-603
- hsa-miR-618
- hsa-miR-623
- hsa-miR-639
- hsa-miR-643
- hsa-miR-646
- hsa-miR-651-5p
- hsa-miR-7-1-3p
- hsa-miR-764
- hsa-miR-874-3p
- hsa-miR-877-3p
- hsa-miR-892a
- hsa-miR-892b
- hsa-miR-9-3p
- hsa-miR-93-3p
- hsa-miR-942-5p
- hsa-miR-96-3p
